abnormal thymus lobule morphology
Mus musculus (genes given as human orthologs), Harmonizome dataset MPO Gene-Phenotype Associations

any structural anomaly of the basic structural unit of the thymus (Mammalian Phenotype Ontology, MP_0002367)

Link: http://www.informatics.jax.org/searches/Phat.cgi?id=MP:0002367
Set type: phenotype
Association: gene-phenotype associations from phenotyping studies of knockout mice
Measurement: association by various assays depending on phenotype

Genes (63):
CACNB4, ATM, ZMPSTE24, ABCC4, NCKAP1L, LTBR, FADS2, RFX5, JAK3, ATG5, ATCAY, ARID5B, FOXN1, FOXP3, BCL11B, WWOX, THEMIS, LTA, ALPL, TCF7, CD247, RASSF5, CUX1, TESPA1, CSF1,
CACYBP, ABCC10, ITPKB, SOCS1, LAMA2, AIRE, PCSK5, RRM2B, ABL1, IL2RG, LRFN2, TWIST2, JAG2, ASL, RECQL4, COMMD3-BMI1, PRSS16, IKZF1, PIP, CCR7, TREX1, FAS, MAP3K14, NCAPH2, ETS1,
RAG2, HIVEP2, CTSV, RELB, DCLRE1C, TBXT, SGPL1, ZFP36, NFKB2, PRKDC, TTC7A, RUNX1, PAX3
